# THAP11 (THAP domain containing 11)

Organism: Homo sapiens
Source: ChEA3 tissue library, osteoblast
Content: genes co-expressed with the factor in samples of this tissue

Co-expressed genes (300):
DNM1, KEAP1, ZNF358, SLC39A1, RPL3, APH1A, HEXD, TRAF7, IFITM3, KCNIP3, FZD2, MED29, CPXM1, ZNF496, GYPC, NR1H3, CLMN, GBGT1, FUZ, SHISA5, ETNK2, DVL2, TKT, EEF2, NPW,
MAZ, EBF4, PLTP, PIM3, CHST2, IFITM1, FAM171A2, RMND5B, BAX, FRAT1, CIAO3, BTBD2, NFKBIA, HSD17B1, TNIP2, ZCCHC3, SRRM3, ABHD8, PLCD3, H1-10, CTU1, NELFA, RCC1, SHF, NOP53,
SPSB3, ITM2C, TFAP4, ECH1, TWIST1, BIN1, CD82, ST6GALNAC6, SOX12, SMARCD2, SIPA1, POLR3E, ACSS1, VPS51, YBX3, FIZ1, KCNE3, AGPAT2, TYSND1, HS6ST1P1, DENND2A, CST3, USP43, TIGD5, FRAT2,
CREB3L4, CEBPB, CITED4, NOB1, AC009133.22, MED16, TMEM205, TMEM203, GLUL, CNP, COQ8A, C15orf61, LRRC47, XAB2, STK11, THRA, TAB1, PGS1, SAMHD1, NIPAL4, METTL25B, CDC25B, TRIP6, PLB1, IP6K3,
TRIP10, WDR24, IRF2BP1, ZBTB16, LY6E, TEX264, PNMA8B, RPL13, AEN, C8orf82, MAP2K2, KLHL25, RNF114, ABCC6P1, ZFYVE19, PER1, CDC42EP4, C1QTNF1, IMPA2, UBALD1, PATZ1, ZNF219, SCRIB, AUP1, CCDC102A,
EVA1B, HDAC1, DDX23, EGLN2, FLOT1, RBM23, IDH2, UBE2I, RPL36A-HNRNPH2, SLC43A1, ILRUN, IFI6, RNF220, RNF175, ARAP3, EHMT2, CYB5A, NME3, CEBPD, IER5, RGMA, VILL, GSDMD, POM121L3P, AC234582.2,
SFRP1, MAOA, PEX6, TCF21, SLC27A2, RASL10B, GTPBP6, BORCS8-MEF2B, AKR1B1, CTD-2576F9.1, SF3A2, TBCC, C14orf93, RPS8, CLIC6, FBLN1, TSPAN9, ECSIT, SIX5, CAND2, HSF1, JMJD7, BBC3, APBA3, ART5,
MMD, CASP1, SSPOP, HES7, JAGN1, RGCC, RPL4, TMCO6, RACK1, CCND3, CXXC1, LMTK3, ERGIC3, MTA1, RP11-1035H13.3, ITPKC, TMEM238, TMEM98, TYMP, ZNF787, PPARG, DEAF1, MAF1, ALG12, CCDC69,
HLA-B, USP19, HNRNPA0, CTBP1, COL9A2, PF4V1, OBSCN, SLC25A28, SPINDOC, ROM1, STARD3, BCL2L11, DUSP23, CLDN7, FBXO17, XPC, ZNF581, HIF3A, OAF, SYNGR1, TRABD, EDNRB, ZNF689, IRF7, TAF6L,
CORO1B, CIMAP1B, NFKBIE, TARBP2, C16orf86, IFIH1, MTUS2, SNCAIP, SEMA4D, KLF15, BTN3A2, TLE1, GTPBP1, PIM1, OTULINL, RPS9, ZNF775, PTDSS2, BRAT1, MX2, SVEP1, CTSC, NMT1, POR, CSF3,
ING4, LRRC24, GIT1, ZC3H3, RPL18, HR, STAT5B, TRABD2A, CYP27A1, INTS15, ESS2, MAP2K7, SLC39A3, THAP3, NR2F6, NINJ1, PCIF1, MAP4K2, SELENOO, TSPOAP1, TMEM132A, IL17RC, JADE2, RPL18A, HSPA2,
ROR2, UBE2J2, PISD, EPSTI1, CXCL1, DHX30, UBE2L6, RELB, CDC34, TLE5, SAA1, TOP3B, APOE, OGFR, PHYHD1, CERS4, CNPY3, CILP, AGTRAP, CHKB-CPT1B, SLC25A6, ING5, BMF, RAB34, ADCY3
